Organism: Homo sapiens
Source: ChEA3 tissue library, liver
Content: genes co-expressed with the factor in samples of this tissue

Co-expressed genes (300):
RC3H1 TNRC6B ASH1L SPG11 PHC3 ZNF264 BRWD1 SHPRH ZNF562 BIRC6 VPS13B VPS13D LCOR ZNF37BP POU2F1 ZNF407 SMAD2 CCDC125 NHLRC2 VPS13C DICER1 NF1 ZSCAN30 SFT2D2 INTU
CLASP2 ZNF493 MTR LCLAT1 FRYL KANSL1L DMXL1 ATM RICTOR CEP192 USP34 ARID2 ZNF236 SETD2 MLLT10 DDHD1 PSMD10P1 FRK MED13 PRR14L ZNF445 TIGD1 UNC80 MON2 ZNF736
B4GALNT2 USF3 CLN5 UBR2 LNPEP SLF2 REV3L ATF7IP AL023806.1 LPP ZNF141 ZNF460 NSD1 ATAD2B CYB5R5 XRN1 PCF11 RALGAPA1 N4BP2L2 RAPGEF6 ELK4 PTAR1 RELCH ALMS1 ABI2
KDM5A DDX6 SZT2 AGO3 TMEM182 ZNF37A PPP1R12B TBCK ZNF519 PHF3 MED13L PIK3C3 KMT2C BLTP1 GIGYF2 FNIP1 MDN1 NCOA2 BDP1 PCM1 APOL4 RGPD8 ZKSCAN8 RAB11FIP1P1 STK33
NOPCHAP1 ANKHD1 ZNF780A GABPB2 PANK3 ADAMTSL3 WDR7 EP300 FGF13 ZNF621 ZNF780B CDC42BPA RNF169 ATXN1 SPEN ATG2B UBR3 ATXN3 PUS7L PUM2 RNF213 ASXL2 ZFP14 NIPBL TAS2R30
ERVW-1 TRPM7 KAT6A RBM12B VCPIP1 WDFY3 ZNF91 HECTD4 SMC6 MDM4 MGA TBC1D32 DMXL2 ICE2 GADL1 DYRK1A ZNF678 POU5F2 ZNF471 YTHDC2 MAGI3 HELB INO80D MYCBP2 PPIP5K2
TAF1 UHMK1 BRWD3 POGZ SETX BOD1L1 CFAP69 TRIM33 XPNPEP3 TET2 ADAM32 ITPR2 ATP9B FSIP2 KANSL1 DDI2 FER KPNA5 DOP1A USP8 MKLN1 CCDC122 TTC21B TAS2R64P FAM228B
ZNF280D LRBA RP11-9J18.1 ZC3H11D APC MAP3K2 CPEB4 RP11-1023L17.1 SCAF11 BPTF KNOP1P2 CHD6 ZNF33A RP11-455G16.1 ZNF708 USP37 HMCN1 MPHOSPH9 UBN2 PRRC2C ZNF587B SP1 ARHGEF12 GOLGB1 RPAP2
ZNF417 KIAA0825 NEDD4 ATF6 ATXN7 AFG2A PBRM1 OLA1P3 MIPOL1 MMS22L ZZZ3 CYB5R4 ZNF43 SYNE2 MRTFB MARF1 ZBTB44 CLOCK CHD9 HTN1 PCDHA4 OMG ORC4 KMT2A SMAD4
ODF2L RP11-767L7.1 DNAH14 TNKS LATS1 NBPF19 PEAK1 KRIT1 ZBED6 RTTN SMC5 SCAF8 DEPDC5 MBD5 ARID1B TASOR STRN USP9X ZNF451 ZNF850 ZFYVE26 UBR5 NBPF9 REV1 PCNX4
ARNT FARP2 CSPG4P12 EFHC1 ZNF609 PRP4K PIKFYVE CCDC144BP PPP4R3B USP33 MORC3 ZNF507 ATRX PATJ NR2C2 PDS5A PSD3 CHD1 ZNF704 SULT1B1 RP11-124L9.1 ERBIN MIB1 KIAA1328 CEP350
UBE3A AFF1 ZNF24 SPATA31G1 RP11-823P9.3 MED28 TAS2R50 RP11-216N14.7 ZNF254 RP11-124L9.2 CCDC144A MPV17L CBX5 BRD10 TBC1D8B NPIPB4 ZNF8 NCOA3 GPATCH2L RREB1 PHIP FAM241A NSD3 NUCKS1 ZNF397

Transcription factor: ZBTB37 (zinc finger and BTB domain containing 37)
